# CBFB

Organism: Homo sapiens
Source: Harmonizome dataset Pathway Commons Protein-Protein Interactions
Set type: interacting protein
Association: protein-protein associations from low-throughput or high-throughput protein-protein interaction data
Measurement: association by data aggregation

core-binding factor, beta subunit. The protein encoded by this gene is the beta subunit of a heterodimeric core-binding transcription factor belonging to the PEBP2/CBF transcription factor family which master-regulates a host of genes specific to hematopoiesis (e.g., RUNX1) and osteogenesis (e.g., RUNX2). The beta subunit is a non-DNA binding regulatory subunit; it allosterically enhances DNA binding by alpha subunit as the complex binds to the core site of various enhancers and promoters, including murine leukemia virus, polyomavirus enhancer, T-cell receptor enhancers and GM-CSF promoters. Alternative splicing generates two mRNA variants, each encoding a distinct carboxyl terminus. In some cases, a pericentric inversion of chromosome 16 [inv(16)(p13q22)] produces a chimeric transcript consisting of the N terminus of core-binding factor beta in a fusion with the C-terminal portion of the smooth muscle myosin heavy chain 11. This chromosomal rearrangement is associated with acute myeloid leukemia of the M4Eo subtype. Two transcript variants encoding different isoforms have been found for this gene. [provided by RefSeq, Jul 2008] (NCBI Entrez Gene Database, 865)

Genes (418):
ABCA1, ABCA9, ABCB1, ABRA, ACACA, ACACB, ACTC1, ACTG1, ADAMTS20, ADIPOR1, ADNP, AFAP1, AGK, AGPAT1, AHNAK, AHNAK2, AIFM2, AJAP1, AKAP8, AKAP8L, ALPK3, AMBRA1, ANLN, ANXA2, AP4B1,
APOBEC3G, APP, ARFGAP1, ARG1, ARID4B, ARID5B, ATM, ATP5F1C, ATP5MF, ATP5PO, ATP6V1D, BAG6, BAHCC1, BICRA, BPTF, BRD10, BRWD1, BUB1, C1QBP, C4A, CACNA1G, CALCOCO2, CALD1, CALM1, CAMK2D,
CAVIN1, CAVIN3, CBFA2T2, CCM2L, CDC26, CDC42EP1, CDK5RAP2, CDV3, CDYL, CEBPZ, CENPV, CEP170, CEP55, CFAP91, CFL1, CHAF1B, CHCHD3, CHGB, CKAP4, CLEC11A, CLSTN1, CNOT11, CNOT4, CNTN5, COL7A1,
COPRS, CPSF2, CROCC, CSF1, CSMD2, CTBP1, CTNND1, CTPS1, CTR9, CUL2, CUL5, CYBA, CYC1, CYP2U1, DACT1, DCAF11, DDX17, DDX24, DDX47, DDX51, DENND3, DENND6B, DHX36, DHX58, DIP2B,
DIRAS2, DNAH8, DNAJB11, DNAJB12, DNAJB2, DNAJC7, DPM1, DST, DUSP15, DYNC1LI1, DYNLRB1, ECSIT, EEF1G, EHHADH, ELAVL1, ELFN1, ELOB, ELOC, EP400, EPC1, ERBIN, ERC1, ERP44, ETV3, ETV6,
EXOSC1, FAF2, FAM117B, FANCM, FASTKD1, FERMT3, FHL2, FLNA, FN1, FOSL1, FOSL2, FOXC2, FOXP1, FRMD6, FRMPD4, FZD10, FZR1, GABRR1, GANAB, GAS7, GEMIN5, GET4, GFPT1, GPR158, GPS2,
GSK3B, GTF3C4, H1-1, H2AC4, H2AZ1, H2BC14, H3-3A, HADHB, HCFC2, HDAC3, HIRA, HK1, HNRNPC, HOXA10, HOXB5, HSD17B4, HSPA1B, HSPB1, HUWE1, IGF2BP2, IGF2BP3, IL16, IL1B, IMMT, INSM1,
INTS13, ITGAL, JUN, KALRN, KANK2, KARS1, KCNG3, KIAA0319, KIF12, KIF20B, KLF10, KMT2A, LBX2, LCN12, LGALS1, LGALS7B, LIMS1, LMNA, LOX, LRP1B, LUZP1, MAGEB10, MAGED1, MAGI1, MAP1A,
MAP2, MAP3K1, MAP3K5, MAP3K7, MAP7D1, MAPK6, MAST4, MATN4, MAX, MCF2L2, MCM4, MCTP2, MED12L, MFHAS1, MIB1, MIDEAS, MRGBP, MRPL14, MRPL53, MRTFA, MTRF1, MUC3A, MUC5AC, MYC, MYO18A,
MYO1D, MYOD1, MZT2B, NABP2, NAIP, NAV3, NCOR1, NCOR2, NDUFAF3, NDUFS2, NFIL3, NOMO2, NONO, NPC1L1, NPR1, NPTX2, NRDC, NRF1, NUP93, NUP98, OBSCN, OPA1, OPHN1, OTUD4, P3H1,
PADI2, PALD1, PCBP2, PDHA2, PDIA3, PDLIM4, PDLIM7, PDS5B, PFDN2, PGD, PHF20, PHF6, PHLDB2, PITX2, PKM, PLA2G4A, PLEKHH1, PLOD2, PML, POLG, POLR3A, POP4, PPA2, PPIP5K2, PPP2R3B,
PREX2, PRG4, PRKACB, PRKAR1B, PRPF6, PRR11, PRRC2A, PSMA3, PSMC1, PSMD2, PSME3, PTBP1, QPCTL, RAB11FIP5, RAB2A, RAD50, RAG1, RALGAPA1, RARS1, RBFA, RBFOX2, RBM10, RBM39, RBMS2, RBPJ,
RCN1, RFC4, RFX7, RIF1, RIMS2, RNF130, RNF7, RPL13, RPL26L1, RPL35, RPP30, RPRD2, RPS16, RPS2, RPS21, RPS27L, RRM1, RRP1B, RUNX1, RUNX2, RUNX3, SACS, SAMD9L, SBNO2, SDF2L1,
SDF4, SDHA, SEC11C, SERPINH1, SETX, SGO2, SH3BP4, SH3RF1, SHANK2, SHE, SIPA1L3, SLC25A10, SLC4A10, SMARCA5, SMC4, SMC6, SMTN, SMYD4, SNRPD2, SNRPF, SNX19, SPARCL1, SPATA31H1, SQOR, SQSTM1,
SRP9, SSBP1, SSR1, ST6GALNAC6, STUB1, SUCLG1, SUCLG2, SYNE1, SYT1, TAF2, TBL1XR1, TBL2, TCF12, TDG, TENM2, TEX2, TF, TFAM, TKT, TMEM131L, TMPRSS11A, TNFRSF18, TNPO1, TNR, TNS2,
TP53, TPH1, TPP1, TRABD2A, TRAK1, TRAP1, TRIM21, TRPM1, TRRAP, TSN, TUBA4A, TUBB3, TUBB6, TUFM, TXN, UBA1, UBA52, UBC, UBL4A, UBR2, UBTF, UQCRFS1, USP10, USP36, USP48,
WDFY3, WIPF1, XKRX, XYLT1, YAF2, YBX1, ZBTB18, ZBTB40, ZC3H18, ZC3H7B, ZFHX3, ZNF106, ZNF354B, ZNF541, ZNF586, ZNF703, ZNF740, ZZEF1

Link: http://www.ncbi.nlm.nih.gov/gene/865
